Organism: Homo sapiens
Source: miEAA, miRWalk GO mature

microRNAs (39):
hsa-miR-142-3p, hsa-miR-744-5p, hsa-miR-17-5p, hsa-miR-320a-3p, hsa-miR-212-3p, hsa-miR-423-5p, hsa-miR-421, hsa-miR-30a-5p, hsa-miR-370-3p, hsa-miR-19b-3p, hsa-miR-10b-5p, hsa-miR-122-5p, hsa-miR-375-3p, hsa-miR-106a-5p, hsa-miR-455-3p, hsa-miR-29c-3p, hsa-miR-16-5p, hsa-miR-92b-3p, hsa-miR-15a-5p, hsa-miR-22-3p, hsa-miR-130b-3p, hsa-miR-1229-3p, hsa-miR-335-5p, hsa-miR-103a-3p, hsa-miR-124-3p,
hsa-miR-32-5p, hsa-miR-101-3p, hsa-miR-18a-5p, hsa-miR-20a-3p, hsa-let-7e-5p, hsa-miR-9-5p, hsa-let-7f-5p, hsa-miR-224-5p, hsa-miR-26b-5p, hsa-miR-128-3p, hsa-miR-590-3p, hsa-miR-155-5p, hsa-miR-193b-3p, hsa-miR-877-3p

microRNA set: GO0030325 adrenal gland development
